Organism: Homo sapiens
Source: miEAA, miRTarBase mature

microRNAs (47):
- hsa-miR-1236-5p
- hsa-miR-1257
- hsa-miR-128-3p
- hsa-miR-146a-3p
- hsa-miR-187-5p
- hsa-miR-192-5p
- hsa-miR-199a-5p
- hsa-miR-199b-5p
- hsa-miR-215-5p
- hsa-miR-216a-3p
- hsa-miR-221-3p
- hsa-miR-222-3p
- hsa-miR-2355-5p
- hsa-miR-27a-3p
- hsa-miR-27b-3p
- hsa-miR-301a-5p
- hsa-miR-301b-5p
- hsa-miR-3160-5p
- hsa-miR-3164
- hsa-miR-3191-5p
- hsa-miR-329-3p
- hsa-miR-362-3p
- hsa-miR-3681-3p
- hsa-miR-3921
- hsa-miR-3941
- hsa-miR-4302
- hsa-miR-4312
- hsa-miR-4428
- hsa-miR-4452
- hsa-miR-4639-3p
- hsa-miR-4653-5p
- hsa-miR-4713-5p
- hsa-miR-4789-3p
- hsa-miR-548v
- hsa-miR-5571-5p
- hsa-miR-603
- hsa-miR-629-3p
- hsa-miR-6795-3p
- hsa-miR-6817-3p
- hsa-miR-6820-3p
- hsa-miR-6826-3p
- hsa-miR-6845-3p
- hsa-miR-6867-3p
- hsa-miR-6873-3p
- hsa-miR-6887-3p
- hsa-miR-7110-3p
- hsa-miR-8485

microRNA set: ZFP1
